iron-sulfur cluster assembly
Homo sapiens, Harmonizome dataset GO Biological Process Annotations 2023

The incorporation of iron and exogenous sulfur into a metallo-sulfur cluster. (Gene Ontology, GO_0016226)

Link: http://amigo.geneontology.org/amigo/term/GO_0016226
Set type: biological process
Association: gene-biological process associations from curated gene annotations
Measurement: association by literature curation

Genes (28):
- CIAPIN1 (cytokine induced apoptosis inhibitor 1)
- ISCU (iron-sulfur cluster assembly enzyme)
- IBA57 (iron-sulfur cluster assembly factor IBA57)
- NDUFAB1 (NADH:ubiquinone oxidoreductase subunit AB1)
- FDX2 (ferredoxin 2)
- MMS19 (MMS19 cytosolic iron-sulfur assembly component)
- NFU1 (NFU1 iron-sulfur cluster scaffold)
- CIAO2B (cytosolic iron-sulfur assembly component 2B)
- BOLA2 (bolA family member 2)
- GLRX3 (glutaredoxin 3)
- ISCA2 (iron-sulfur cluster assembly 2)
- NUBP1 (NUBP iron-sulfur cluster assembly factor 1, cytosolic)
- NDOR1 (NADPH dependent diflavin oxidoreductase 1)
- ABCB7 (ATP binding cassette subfamily B member 7)
- FXN (frataxin)
- ISCA1 (iron-sulfur cluster assembly 1)
- NUBPL (NUBP iron-sulfur cluster assembly factor, mitochondrial)
- HSCB (HscB mitochondrial iron-sulfur cluster cochaperone)
- CIAO3 (cytosolic iron-sulfur assembly component 3)
- BOLA1 (bolA family member 1)
- LYRM4 (LYR motif containing 4)
- CIAO1 (cytosolic iron-sulfur assembly component 1)
- CIAO2A (cytosolic iron-sulfur assembly component 2A)
- HSPA9 (heat shock protein family A (Hsp70) member 9)
- BOLA3 (bolA family member 3)
- GLRX5 (glutaredoxin 5)
- NUBP2 (NUBP iron-sulfur cluster assembly factor 2, cytosolic)
- NFS1 (NFS1 cysteine desulfurase)
